Relations of Homo sapiens APOM in MSigDB transcription factor motif sets, through Pathway Commons

APOM has its expression controlled by FOXO4; HNF1A; HNF4A; PITX2; PPARG [PMID 16197558].